Organism: Homo sapiens
Source: GenCC gene-disease validity submissions

Genes (1):
- CDIN1 (CDAN1 interacting nuclease 1): strong (autosomal recessive, Labcorp Genetics (formerly Invitae)) PMID:23716552 PMID:29049846

Disease: congenital dyserythropoietic anemia type type 1B
Identifier: MONDO:0014285
